ZBTB10 (Homo sapiens): relations recorded in MSigDB transcription factor motif sets

ZBTB10 has its expression controlled by ARNT; CDX2; CEBPD; DDIT3; FOXF2; GABPA; GABPB2; GATA1; HIF1A; IRF7; MAX; MAZ; MYC; PCBP1; PITX2; POU2F1; VDR.